Organism: Homo sapiens
Source: Harmonizome dataset PFOCR Pathway Figure Associations 2024
Set type: pathway
Association: protein-pathway associations extracted from figures in published literature
Measurement: association by literature curation

Genes (7):
KIR2DL4, PTN, PBX1, MT-CO2, OGN, PDK2, HLA-G

Gene list: PMC10452754__F2
The molecular interaction between HLA-G and decidual NK cells at the maternal–fetal interface (Pathway Figure Optical Character Recognition, )
Study: PMC10452754
Link: https://pfocr.wikipathways.org/figures/PMC10452754__F2.html
